# small ribosomal subunit rRNA binding

Organism: Sus scrofa
Source: Gene Ontology annotations
Aspect: molecular function
Evidence codes: IBA biological aspect of ancestor; IEA electronic annotation

Binding to small ribosomal subunit RNA (SSU rRNA), a constituent of the small ribosomal subunit. In S. cerevisiae, this is the 18S rRNA.

Genes annotated directly (3):
- MAP3K20 (mitogen-activated protein kinase kinase kinase 20): enables, IEA
- MRPS6 (mitochondrial ribosomal protein S6): enables, IBA
- UTP23 (UTP23 small subunit processome component): enables, IBA

Identifier: GO:0070181
Synonyms: 18S rRNA binding; SSU rRNA binding
Parent terms: is a rRNA binding
